# Childhood Craniopharyngioma

Organism: Homo sapiens
Source: DisGeNET, all sources
Class: Neoplastic Process

Score below 0.1, mostly text-mined (38):
GH1, BRAF, CTNNB1, IL6, PROP1, VEGFA, POSTN, ACP1, ALB, CLDN7, GHR, HIF1A, HSD11B1, IDH1, KDR, EPCAM, MC4R, PGR, POMC, POU1F1, MAP2K7, PTCH1, SHH, SMO, SOX9,
SRY, CLDN1, PART1, CD274, GDE1, CD276, LYPD4, MIR141, MIR150, MIR15A, MIR21, MIR23A, MIR24-2

UMLS: C0278652
